Gene class: Spleen - Fibroblasts_1 (cell type enriched in tissue)
Species: Homo sapiens
Database: Human Protein Atlas

Genes (346):
ACOX2, ACTN1, ACTR1A, ADAMTSL3, ADGRA2, ADGRD1, AEBP1, AGPAT1, AGRN, AJUBA, ANK2, ANKRD35, ANKRD65, ANO10, ANTXR1, ANTXR2, AOC3, ARHGAP1, ARL3, ARMH4, ARSI, B3GNT9, BEND6, BGN, BHLHE22,
BICC1, BOC, BOK, C1orf198, C1QTNF2, C1R, C3orf80, CALM3, CALU, CAMK1, CAPN5, CAVIN3, CBR3, CCDC3, CCDC8, CCDC80, CCDC89, CD151, CD248, CD276, CDC42EP1, CDC42EP5, CDH3, CDON, CETN2,
CFB, CHODL, CHRD, CHST1, CHST3, CHSY3, CLEC11A, CLIC4, CLIC5, CLIP2, CLIP3, CNTN1, CNTNAP1, COL12A1, COL14A1, COL15A1, COL1A1, COL1A2, COL27A1, COL3A1, COL4A1, COL4A2, COL5A1, COL5A2, COL6A1,
COL6A2, COL8A2, COPS7A, COPZ2, CORO1C, COX7A1, COXFA4, CPEB1, CPQ, CPXM2, CREB3, CREB3L1, CRISPLD1, CRMP1, CSRP2, CTSK, CYB5R2, CYB5R3, CYS1, DACT3, DBN1, DDAH1, DDR2, DEPDC7, DKK3,
DNAJB5, DRC10, DTX4, DZIP1, ECM1, ECRG4, EDNRA, EFEMP2, EFNA5, EFS, ELOVL4, EMILIN1, EPDR1, EPHA2, EPHB2, EPHB3, ERBB2, F10, FAIM2, FAM114A1, FAM20C, FAT1, FBLIM1, FBLN5, FBXO17,
FERMT1, FEZ1, FGF2, FHL2, FHL3, FKBP10, FLNA, FMOD, FNTB, FRZB, FSTL1, FZD1, FZD5, FZD8, GABRE, GAL3ST4, GALNT16, GAREM1, GDPD2, GIPC1, GJC2, GLI2, GLI3, GLIS2, GNA14,
GPC1, GPR161, GPR176, GPR88, GPX8, GRIK5, GUCY1A1, GUCY1A2, HCFC1R1, HHIPL1, HSBP1, HSPB1, HTRA1, ICMT, IGFBP7, IL17RD, IL17RE, IL33, INSYN1, IQCJ-SCHIP1, ISLR, ITGA11, ITGA3, KAZALD1, KCNS3,
KDELR2, KDELR3, KHDRBS3, KIF3C, KIF7, KIRREL1, LARP6, LDAF1, LGALS1, LGALS3, LGALS3BP, LGR6, LMNA, LOXL1, LOXL2, LOXL4, LRP3, LRRC75B, MAGED2, MAP1A, MAP3K20, MARCKS, MARVELD1, MATN2, METTL24,
MFAP2, MRC2, MRGPRF, MSRB3, MSX1, MTMR11, MYL12B, MYL9, MYLK, MYO1C, NACAD, NCALD, NECTIN1, NECTIN3, NFASC, NFIX, NID2, NKD2, NKIRAS2, NR2F6, NRXN3, NUPR1, NXPH3, OLFML1, OLFML3,
P3H3, P3H4, P4HA2, PALLD, PARVA, PCDH18, PCOLCE, PDLIM4, PDLIM5, PDZD11, PDZRN3, PEA15, PGAP4, PHETA2, PHLDA3, PIK3R2, PINLYP, PJA1, PKDCC, PLA2G5, PLAC9, PLAU, PLEKHA4, PLPP7, PLXNA4,
PMP22, POGLUT3, PPIC, PPP1R14A, PPP1R3C, PRAF2, PRICKLE1, PRKG1, PRSS23, PRTFDC1, PTGES, PTGIR, PTGR1, PTMS, PTN, PVR, PYGO1, RARG, RARRES2, RASL12, ROR2, RRAS, RSU1, RTN4R, RTN4RL2,
RUSC1, SAMD14, SAMD5, SCARF2, SDC2, SELENOM, SEMA3C, SEMA5A, SEPTIN11, SEPTIN8, SERP2, SERPINH1, SEZ6L2, SFRP4, SGCB, SGCD, SHISA4, SHROOM3, SIAE, SIPA1L2, SLC24A3, SLC2A10, SLC35F1, SLC44A3, SLCO3A1,
SLIT3, SMO, SORBS2, SPARC, SPR, SVEP1, SYNPO, SYNPO2, TAX1BP3, TCEAL7, TCF21, TCF23, TEAD3, TEX11, TGFB1I1, THAP8, THY1, TIPE3, TMEM14A, TMEM45A, TMEM47, TOM1L1, TPM2, TPM4, TRIL,
TRIM8, TRIP6, TRNP1, TRO, TSKU, TUBB6, TUSC3, TWIST2, UBTD2, UNC5B, UXS1, VANGL1, VASN, VEGFC, VGLL3, VLDLR, VPS37C, VWA1, WSB2, XXYLT1, ZBTB47
